Organism: Homo sapiens
Source: Enrichr library Transcription Factor PPIs
Set type: proteins that physically interact with the named protein or belong to its complex

Genes (160):
AHR, MYC, TAF4B, SNAPC2, KDM5A, ALL1, POU5F1, NFKBIB, GTF2A2, TAF1, NCOA3, WDR62, RELA, RRN3, POLR2A, CAND1, HDAC1, TAF4, TBPL1, TCF12, BRF1, SNURF, TAF1B, EP300, PC,
TRAM2, PSMC1, SETD7, NFYB, ICE2, PAX6, CXXC1, ATXN7, ZNF76, REL, TAF2, POU2F2, TFCP2L1, CREM, SPI1, SMARCA2, ESR1, FOXF2, COL26A1, HAP1, TAT, SUB1, NR3C1, CTBP1, TRIP4,
CPSF3, TAF13, UBC, POLR1G, SNAPC4, CREBBP, MCM2, GTF3C4, TAF15, CTNNB1, NACA, RXRA, KLF5, POU2F1, TAF6, SIN3A, REST, SET, RUVBL2, RNF4, MSX1, TAF1D, DRAP1, SNAPC1, CITED2,
TAF5, CTD, TAF8, GTF2A1, SPATA24, SPIB, PSMC2, TAF9, GTF2F1, MDM2, TEAD1, GTF3C5, GTF3C2, JUND, RUVBL1, TAF11, CPSF2, TAF1A, ABT1, PSMC5, TAF1L, JUN, PAX5, FOXP3, TAF1C,
ATF4, GTF2H4, POLR3C, GMNN, NFYC, ELAVL1, PAX3, PIAS3, TAF3, MED26, ELN, HTT, GTF2A1L, YWHAE, FOS, BRD2, TAF7, POU3F2, RB1, CAND2, SP1, TP53, PIAS1, HSF1, EDF1,
GPBP1, FATE1, NCOA1, ELF3, GTF3C3, UBTF, HMGB1, GTF2B, CREG1, HNRNPK, TAF7L, IKZF1, GTF2E1, DHX9, POLR3F, NFYA, DDX5, MKX, DR1, MUC1, E2F1, BTAF1, TAF9B, BCL3, CBX5,
CPSF1, BRF2, ERCC1, AR, GTF2F2, TAF12, ESRRB, TCEA1, TAF10, NCOA6

Gene list: TBP
